# Leukemia_Taghon_20genes

Organism: Homo sapiens
Source: GeneSigDB
Tissue: Leukemia
Study organism: Human
Platform: Affymetrix human genome U133 (HG-U133A and HG-133B)
Source paper: PMID 12764384, Table21

Table 2 Expression of HOX genes in purified human precursor cell populations from various sources Numbers represent the total number of clones identified.

Genes (20):
HOXA6, HOXD10, HOXA9, HOXA10, HOXA3, HOXB1, HOXA4, HOXA11, HOXB6, HOXA7, HOXC6, HOXB4, HOXB5, HOXB3, HOXD11, HOXA5, HOXC4, HOXB9, HOXB7, HOXA1
